# PROPYLPYRAZOLETRIOL

Organism: Homo sapiens
Source: DGIdb

Targets (11):
- ESR1 (estrogen receptor 1): agonist; DTC, GuideToPharmacology
- CYP2C9 (cytochrome P450 family 2 subfamily C member 9): DTC
- CYP3A4 (cytochrome P450 family 3 subfamily A member 4): DTC
- ATXN2 (ataxin 2): DTC
- HSD17B10 (hydroxysteroid 17-beta dehydrogenase 10): DTC
- PPARG (peroxisome proliferator activated receptor gamma): DTC
- CYP2C19 (cytochrome P450 family 2 subfamily C member 19): DTC
- HIF1A (hypoxia inducible factor 1 subunit alpha): DTC
- CYP2D6 (cytochrome P450 family 2 subfamily D member 6 (gene/pseudogene)): DTC
- NR3C1 (nuclear receptor subfamily 3 group C member 1): DTC
- CYP1A2 (cytochrome P450 family 1 subfamily A member 2): DTC
